Organism: Homo sapiens
Source: Rat Genome Database disease ontology annotations
Evidence codes: IAGP association of genotype and phenotype

Genes annotated directly (2):
- NDUFS8 (NADH:ubiquinone oxidoreductase core subunit S8): IAGP from ClinVar; IAGP from OMIM; IAGP from ClinVar PMID:15159508; 4 more
- TCIRG1 (T cell immune regulator 1, ATPase H+ transporting V0 subunit a3): IAGP from ClinVar PMID:25741868

Disease: nuclear type mitochondrial complex I deficiency 2
A nuclear type mitochondrial complex I deficiency that has material basis in homozygous or compound heterozygous mutation in the NDUFS8 gene on chromosome 11q13.2.
Identifier: DOID:0112083
Synonyms: MC1DN2
Parent terms: is a autosomal recessive disease; is a nuclear type mitochondrial complex I deficiency
